adherens junction assembly (GO:0034333)
Mus musculus, miEAA, GO Annotations indirect mature

microRNAs (23):
mmu-miR-324-3p mmu-miR-30e-5p mmu-miR-21a-5p mmu-miR-34c-5p mmu-miR-3065-5p mmu-miR-34a-5p mmu-miR-200a-3p mmu-miR-541-5p mmu-miR-203-5p mmu-miR-149-5p mmu-miR-136-5p mmu-miR-297a-5p mmu-miR-122-5p mmu-miR-34b-5p mmu-miR-340-5p mmu-miR-434-3p mmu-miR-26a-5p mmu-miR-680 mmu-miR-690 mmu-miR-185-5p mmu-miR-877-3p mmu-miR-15a-5p mmu-miR-9-5p
